YEATS2 (YEATS domain containing 2)
Homo sapiens, TransmiR v3, ChIP-seq

Level 1: binding at a predicted promoter (96):
- hsa-mir-3928
- hsa-mir-106b
- hsa-mir-3913-1
- hsa-mir-6080
- hsa-mir-3064
- hsa-mir-3661
- hsa-mir-8072
- hsa-mir-4667
- hsa-mir-4734
- hsa-mir-626
- hsa-mir-335
- hsa-mir-6789
- hsa-mir-7703
- hsa-mir-1227
- hsa-mir-1234
- hsa-mir-12136
- hsa-mir-4746
- hsa-mir-6825
- hsa-mir-3198-2
- hsa-mir-27b
- hsa-mir-5787
- hsa-mir-4726
- hsa-mir-4751
- hsa-mir-4690
- hsa-mir-7976
- hsa-mir-658
- hsa-mir-23b
- hsa-mir-4757
- hsa-mir-3180-4
- hsa-mir-3180-5
- hsa-mir-25
- hsa-mir-4503
- hsa-mir-3678
- hsa-mir-4440
- hsa-mir-6842
- hsa-mir-12122
- hsa-mir-422a
- hsa-mir-12119
- hsa-mir-4441
- hsa-mir-9898
- hsa-mir-6859-2
- hsa-mir-197
- hsa-mir-4520-2
- hsa-mir-6773
- hsa-mir-4660
- hsa-mir-5004
- hsa-mir-6810
- hsa-mir-93
- hsa-mir-340
- hsa-mir-4793
- hsa-mir-3184
- hsa-mir-5194
- hsa-mir-1303
- hsa-mir-5584
- hsa-mir-6081
- hsa-mir-2467
- hsa-mir-24-1
- hsa-mir-1538
- hsa-mir-8075
- hsa-mir-564
- hsa-mir-6505
- hsa-mir-5093
- hsa-mir-4754
- hsa-mir-1302-10
- hsa-mir-5047
- hsa-mir-5692c-2
- hsa-mir-486-1
- hsa-mir-6796
- hsa-mir-6871
- hsa-mir-4638
- hsa-mir-10395
- hsa-mir-4522
- hsa-mir-1296
- hsa-mir-1180
- hsa-mir-6784
- hsa-mir-4784
- hsa-mir-1271
- hsa-mir-7-3
- hsa-mir-3913-2
- hsa-mir-6073
- hsa-mir-632
- hsa-mir-1225
- hsa-mir-4747
- hsa-mir-548f-3
- hsa-mir-21
- hsa-mir-1301
- hsa-mir-6529
- hsa-mir-1302-3
- hsa-mir-10394
- hsa-mir-4753
- hsa-mir-4728
- hsa-mir-7161
- hsa-mir-4745
- hsa-mir-146b
- hsa-mir-1233-2
- hsa-mir-4795

Level 2: binding at a promoter supported by high-throughput data (238):
hsa-let-7f-2 hsa-let-7i hsa-mir-103a-1 hsa-mir-103a-2 hsa-mir-1181 hsa-mir-1226 hsa-mir-1236 hsa-mir-1248 hsa-mir-1254-1 hsa-mir-1256 hsa-mir-1278 hsa-mir-1285-1 hsa-mir-1287 hsa-mir-1288 hsa-mir-1289-1 hsa-mir-1292 hsa-mir-1302-4 hsa-mir-1304 hsa-mir-1306 hsa-mir-1307 hsa-mir-1322 hsa-mir-140 hsa-mir-1539 hsa-mir-186 hsa-mir-1908
hsa-mir-1914 hsa-mir-2277 hsa-mir-2278 hsa-mir-2909 hsa-mir-301a hsa-mir-30b hsa-mir-30c-1 hsa-mir-30d hsa-mir-30e hsa-mir-3115 hsa-mir-3122 hsa-mir-3130-2 hsa-mir-3136 hsa-mir-3140 hsa-mir-3144 hsa-mir-3146 hsa-mir-3150a hsa-mir-3153 hsa-mir-3157 hsa-mir-3158-1 hsa-mir-3160-1 hsa-mir-3165 hsa-mir-3179-1 hsa-mir-3179-4 hsa-mir-3181
hsa-mir-3192 hsa-mir-3199-2 hsa-mir-320a hsa-mir-320b-2 hsa-mir-324 hsa-mir-3607 hsa-mir-361 hsa-mir-3610 hsa-mir-3611 hsa-mir-3618 hsa-mir-3651 hsa-mir-3652 hsa-mir-3653 hsa-mir-3654 hsa-mir-3655 hsa-mir-3656 hsa-mir-3662 hsa-mir-3677 hsa-mir-3680-1 hsa-mir-3912 hsa-mir-3940 hsa-mir-3942 hsa-mir-423 hsa-mir-4263 hsa-mir-4315-2
hsa-mir-4326 hsa-mir-4434 hsa-mir-4438 hsa-mir-4444-1 hsa-mir-4448 hsa-mir-4449 hsa-mir-4453 hsa-mir-4459 hsa-mir-4470 hsa-mir-4485 hsa-mir-4506 hsa-mir-4512 hsa-mir-4515 hsa-mir-4517 hsa-mir-4519 hsa-mir-4523 hsa-mir-454 hsa-mir-4642 hsa-mir-4644 hsa-mir-4646 hsa-mir-4655 hsa-mir-4657 hsa-mir-4706 hsa-mir-4707 hsa-mir-4720
hsa-mir-4721 hsa-mir-4723 hsa-mir-4727 hsa-mir-4730 hsa-mir-4738 hsa-mir-4744 hsa-mir-4748 hsa-mir-4765 hsa-mir-4771-2 hsa-mir-4779 hsa-mir-4781 hsa-mir-4782 hsa-mir-4786 hsa-mir-484 hsa-mir-499a hsa-mir-5001 hsa-mir-5009 hsa-mir-5089 hsa-mir-5091 hsa-mir-5094 hsa-mir-544b hsa-mir-548ar hsa-mir-548aw hsa-mir-548d-1 hsa-mir-548e
hsa-mir-548l hsa-mir-548o-2 hsa-mir-548u hsa-mir-558 hsa-mir-5582 hsa-mir-5585 hsa-mir-562 hsa-mir-5690 hsa-mir-5697 hsa-mir-5706 hsa-mir-580 hsa-mir-581 hsa-mir-586 hsa-mir-588 hsa-mir-589 hsa-mir-593 hsa-mir-611 hsa-mir-6125 hsa-mir-623 hsa-mir-627 hsa-mir-630 hsa-mir-636 hsa-mir-638 hsa-mir-641 hsa-mir-643
hsa-mir-647 hsa-mir-6506 hsa-mir-6511b-1 hsa-mir-6511b-2 hsa-mir-6512 hsa-mir-6514 hsa-mir-6515 hsa-mir-6516 hsa-mir-659 hsa-mir-664a hsa-mir-6733 hsa-mir-6735 hsa-mir-6739 hsa-mir-6741 hsa-mir-6743 hsa-mir-6747 hsa-mir-6748 hsa-mir-6751 hsa-mir-6752 hsa-mir-6758 hsa-mir-6759 hsa-mir-6766 hsa-mir-6768 hsa-mir-6776 hsa-mir-6780a
hsa-mir-6780b hsa-mir-6781 hsa-mir-6783 hsa-mir-6786 hsa-mir-6790 hsa-mir-6793 hsa-mir-6797 hsa-mir-6801 hsa-mir-6802 hsa-mir-6803 hsa-mir-6804 hsa-mir-6805 hsa-mir-6806 hsa-mir-6812 hsa-mir-6816 hsa-mir-6817 hsa-mir-6826 hsa-mir-6832 hsa-mir-6834 hsa-mir-6837 hsa-mir-6840 hsa-mir-6844 hsa-mir-6847 hsa-mir-6848 hsa-mir-6849
hsa-mir-6850 hsa-mir-6851 hsa-mir-6852 hsa-mir-6853 hsa-mir-6856 hsa-mir-6857 hsa-mir-6859-3 hsa-mir-6862-1 hsa-mir-6862-2 hsa-mir-6864 hsa-mir-6865 hsa-mir-6866 hsa-mir-6868 hsa-mir-6869 hsa-mir-6873 hsa-mir-6874 hsa-mir-6877 hsa-mir-6878 hsa-mir-6884 hsa-mir-6885 hsa-mir-6890 hsa-mir-7-1 hsa-mir-7109 hsa-mir-7110 hsa-mir-7111
hsa-mir-761 hsa-mir-762 hsa-mir-769 hsa-mir-7705 hsa-mir-8077 hsa-mir-877 hsa-mir-922 hsa-mir-933 hsa-mir-937 hsa-mir-939 hsa-mir-940 hsa-mir-95 hsa-mir-98
